constitutive larval display WBPhenotype:0001690
Caenorhabditis elegans, WormEnrichr library Phenotypes WormBase 2018

Set type: genes associated with a phenotype

Genes (9):
- daf-14 (Smad-related protein daf-14)
- daf-8 (Smad protein daf-8)
- daf-4 (Cell surface receptor daf-4;Serine/threonine-protein kinase receptor;receptor protein serine/threonine kinase)
- srf-2 (Glycosyltransferase family 92 protein F59C6.8)
- daf-7 (Dauer larva development regulatory growth factor daf-7)
- bah-3
- daf-11 (Receptor-type guanylate cyclase daf-11;guanylate cyclase)
- nsy-1 (Mitogen-activated protein kinase kinase kinase nsy-1;mitogen-activated protein kinase kinase kinase)
- daf-1 (Cell surface receptor daf-1)
